# Egr1 (early growth response 1) (part 1 of 2)

Organism: Mus musculus
Source: UniBind robust binding sites
Method: ChIP-seq peaks with a well-placed motif match, within 1000 bases of a transcription start site; from most of the collection's experiments

Genes with a site, most supported first (4893):
Lmbrd1 Zfp451 Il1rl2 Ikzf2 Cnppd1 Retreg2 Atg16l1 Septin2 Hdlbp Sept2 Stk25 Gm28536 Ralb Insig2 Gm37174 Actr3 Rab7b Atp2b4 Btg2 Ptpn7 Ptprv Arpc5 Rgl1 Smg7 Shcbp1l
Zbtb37 Gas5 Gm26224 Suco Pou2f1 Gm26665 Pfdn2 Nit1 Alyref2 ENSMUSG00000091993 ENSMUSG00000094668 H3f3a H3f3aos Nvl Cnih4 Mia3 Pcmt1 Txlnb Gm20655 Ifngr1 Ahi1 Mical1 Snx3 Gopc Gm47580
Eif4ebp2 Atp5f1d Midn Gamt Klf16 Nopchap1 Arl1 Gm4925 Socs2 Zdhhc17 ENSMUSG00000040195 Kremen1 Mrps24 ENSMUSG00000085665 Pus10 Pex13 Rel Sqstm1 Mgat4b Trappc2b 2310033P09Rik ENSMUSG00000072898 Llgl1 Top3a Smcr8
Prpsap2 Ubb ENSMUSG00000087120 Snord49b Snord49a 2410006H16Rik Gas7 Vamp2 Pitpna Tmem97 Utp6 Cltc Pctp Luc7l3 Kat7 Gm11520 Zfp652 Zfp652os Ube2z Atp5mc1 Pip4k2b Mir8102 Fbxo47 Gm11630 Hap1
Acly Rpl27 Slc25a39 Gpatch8 Cep95 Ddx5 Bptf Prkar1a Mif4gd Exoc7 Rhbdf2 Tmc6 Baiap2 Gm11767 Tepsin Ndufaf8 0610009L18Rik Actg1 P4hb Hpcal1 Adi1 Bzw2 Ankmy2 Strn3 Frmd6
ENSMUSG00000113900 Ppm1a Zbtb1 Zbtb25 Gphn Gm48226 Actn1 Gm47766 Syne3 Cdca4 Ncapg2 D430020J02Rik Sp4 Cenpp Nol8 Rnf44 Rgs14 Grk6 Idnk Gm48295 Golm1 Ptch1 Zfp367 Gm47513 Zfp72
Lysmd3 Mtx3 Ercc8 Ndufaf2 Snx18 Dcp1a Ddhd1 Mir5131 Hnrnpc Mmp14 Lrp10 ENSMUSG00000115767 Dcaf11 ENSMUSG00000053588 Dleu2 ENSMUSG00000097997 ENSMUSG00000098626 Lrch1 Wbp4 Elf1 Uchl3 Cln5 Abcc4 Trio Stk3
Klf10 Atp6v1c1 Gm37947 Arhgap39 Rac2 Maff Tab1 Gm29019 Cyb5r3 Gm49463 Parvg Abcd2 Arf3 Tuba1b ENSMUSG00000116223 Prpf40b Rarg Pfdn5 Nfe2 Zfp385a Trap1 Ubald1 Alg1 Socs1 Mrtfb
Prkdc Mcm4 Dnm1l Top3b Mapk1 Snap29 Pi4ka Clcn2 Etv5 Senp5 Arhgap31 Atg3 Slc35a5 Nfkbiz Gm49604 App Synj1 Pigp Ttc3 Synj2 ENSMUSG00000023809 Qki Pdpk1 Crebrf Pim1
Gm26885 Slc37a1 ENSMUSG00000118295 Slc35b2 Hsp90ab1 Slc29a1 Polh Xpo5 Ubxn6 Alkbh7 Washc1 Emilin2 Lclat1 Strn Eml4 Cox7a2l Usp14 B4galt6 Zfp24 Gypc Brd8 Kif20a Hspa9 Matr3 Prelid2
Commd10 ENSMUSG00000117588 Tnfaip8 Synpo Fbxo38 Spink10 Mex3c Nfatc1 Tshz1 Ptgr3 Kdm2a Rbm4b Eif1ad Banf1 Capn1 Znhit2 Fkbp2 Mark2 Slc3a2 Dtx4 2410080I02Rik Cep55 ENSMUSG00000069554 Aldh18a1 Gm27042
Frat1 Pdzd7 Fbxl15 Stn1 Trdmt1 Arl5b Nsun6 Dnajc1 Tor4a Ralgds Cfap77 Tbc1d13 Mapkap1 Psmd5 Dennd1a Orc4 Mbd5 Cd302 Pdk1 Mtx2 Nfe2l2 E030042O20Rik ENSMUSG00000086813 Selenoh Prr5l
Spred1 Gpr176 Spint1 Serf2 Sqor Dtwd1 Fam227b Atp8b4 Sppl2a Tmem87b Zc3h8 Pdrg1 Pofut1 Plagl2 Procr Tomm34 Dbndd2 Ctsa Neurl2 Elmo2 Ptpn1 Psma7 Ss18l1 Ogfr Gid8
Dido1 ENSMUSG00000082766 Prkci Larp1b Foxo1 Naxe Cct3 Tsacc Clk2 Cks1b Shc1 Ensa Prpf3 Gm26594 Dennd2c Stxbp3 Sdcbp Asph ENSMUSG00000092724 Fbxl4 Pnrc1 Dnaja1 Mir207 Tgfbr1 Dennd4c
Jun Nfia Leprot Lrrc42 Ift25 Txndc12 Btf3l4 Faf1 Exo5 Ppie Map7d1 AU040320 Ncdn Zmym6 Fam76a Tmem50a Atp13a2 Crocc Phf13 Gm20421 Pank4 Nadk Kmt2c Hadha Hadhb
Gm9924 Slc4a1ap Supt7l Fosl2 Pisd Prr14l Tbc1d14 Wdr1 Slc30a9 Atp8a1 Gm5108 G3bp2 Cnot6l ENSMUSG00000089809 Lin54 ENSMUSG00000088742 Mtf2 Gtpbp6 Srsf9 Wsb2 Fbxo21 ENSMUSG00000088085 Sh2b3 Fam216a Gpn3
Slc15a4 Gm43474 Dtx2 Rasa4 Tfr2 Get4 Eif3b Baiap2l1 Dmrt1i Trrap Pomp Sdhaf3 Gm26774 Arf5 Atp6v1f Cnot4 Kdm7a Gm49041 Slc37a3 Zyx Zfp746 9130019P16Rik Kdm3a Smyd5 Cct7
Pradc1 Arhgap25 Abtb1 Gm15612 Setmar Thumpd3 Gm43868 Cxcl12 Slc2a3 Grcc10 Rnu7 Klrb1c Gabarapl1 ENSMUSG00000097675 Gpr19 2810454H06Rik Aebp2 Gm44013 Tsen34 Mboat7 Kmt5c Ppp1r13l Ppp1r37 B9d2 Numbl
ENSMUSG00000084974 Zfp36 Gm44710 Hnrnpl Catsperg1 Zfp382 Gramd1a Gm10640 Cebpa Gm45091 ENSMUSG00000097509 Plekhf1 Zfp715 Etfb Etfbl Zfp719 Gm15545 Prmt1 Plekha4 Spty2d1 Gm32031 Zdhhc13 Nsmce3 Slco3a1 Efl1
Saxo2 Tlnrd1 Ctsc Rab6a Pgap2 Rpl27a Eef2k Rbbp6 ENSMUSG00000108452 Stx4a Zfp668 Uros Bccip Bnip3 Pgghg Phrf1 Dhcr7 Naxd Gsr Leprotl1 Tusc3 Lrp2bp Ankrd37 Cenpu Atp6v1b2
Slc18a1 Ssbp4 Lsm4 Jund ENSMUSG00000080058 Mast3 Mir7240 Nr2f6 Unc13a Arhgap10 ENSMUSG00000097882 Slc10a7 Rbmxl1 Prkaca Nod2 Psmb10 Slc7a6 Cotl1 Ccsap Irf2bp2 Icam1 Ilf3 Yipf2 Timm29 Dcps
Srpra Foxred1 Siae Spa17 Rps25 Trappc4 Usp28 Cul5 Gm16124 Nrg4 Scamp2 Edc3 Clk3 Nptn Fem1b Smad3 Rab11a Aph1c Gm17098 Sltm Mapk6 4933433G15Rik Tpbg Tbc1d2b Stag1
Dusp7 Inka1 Ccrl2 Dync1li1 Cmtm6 Gm33460 Wdr48 Gm2449 ENSMUSG00000111605 Med14 Gm14634 Steep1 Slc25a14 Mtmr1 Mpp1 Morf4l2 Atp6v1h Pcmtd1 ENSMUSG00000097797 Adhfe1 Snhg6 Tcf24 ENSMUSG00000104025 Ncoa2 Terf1
Ube2w Gm38342 Eloc D030040B21Rik Mcm3 Gm20587 Ogfrl1 Phf3 Dst Bend6 Ptpn18 ENSMUSG00000100280 Arhgef4 Smim39 Arid5a Lman2l Cnnm3 Tmem131 Inpp4a ENSMUSG00000102231 Unc50 Coa5 Lipt1 Cnot11 Rnf149
Creg2 ENSMUSG00000097083 Map4k4 Il1r1 Slc67a2 AI597479 Tgfbrap1 Uxs1 Tex30 Wdr75 Nabp1 Gls Nab1 Gtf3c3 Pgap1 Coq10b ENSMUSG00000103030 Hspd1 Hspe1 Mars2 Satb2 Maip1 Tyw5 Sgo2a Bzw1
Stradb Trak2 Tmem237 ENSMUSG00000097573 Fzd7 Bmpr2 Nbeal1 Abi2 Nrp2 Klf7 Creb1 Fzd5 Acadl Atic Mreg Aamp Pnkd Slc11a1 Ctdsp1 Cnot9 Usp37 Zfp142 Bcs1l ENSMUSG00000093155 Abcb6
Tuba4a Dnpep Chpf Tmem198 Stk11ip Ap1s3 Wdfy1 ENSMUSG00000104497 Cul3 Dock10 Trip12 Fbxo36 Sp140 B3gnt7 Gm28626 Ptma Cops7b Dis3l2 Gigyf2 Usp40 Arl4c Sh3bp4 Agap1 Lrrfip1 Ilkap
Asb1 Hdac4 Thap4 Atg4b D2hgdh St8sia4 Macir Gin1 Ppip5k2 Relch Pign Zcchc2 Gm7160 Phlpp1 Gm20753 Bcl2 Kdsr Dsel Clasp1 Gm27184 Tmem185b Tmem177 Tmem37 Slc35f5 Mgat5
Ccnt2 2900009J06Rik Rab3gap1 Ubxn4 Dars1 Cxcr4 Pfkfb2 Gm29427 Gm37084 Mapkapk2 Ikbke Elk4 Dstyk Rbbp5 6030442K20Rik Mdm4 Gm29257 Snrpe Cyb5r1 Kdm5b Ppp1r12b Ipo9 Nav1 Camsap2 ENSMUSG00000104291
ENSMUSG00000102822 ENSMUSG00000103152 Glrx2 ENSMUSG00000077516 Tpr Odr4 Ivns1abp ENSMUSG00000100954 Swt1 Trmt1l Rnf2 ENSMUSG00000103238 Niban1 Lamc1 Gm46246 Dhx9 Rnasel Glul Teddm2 Mir8114 Gm9530 Stx6 Xpr1 Tor1aip1 Tor1aip2
Soat1 Abl2 Tor3a Fam20b Ralgps2 ENSMUSG00000101905 Cacybp 4933417C20Rik Vamp4 Gorab Scyl3 Mettl18 Firrm Slc19a2 Tiprl Dcaf6 Mpc2 Rcsd1 Creg1 ENSMUSG00000102363 Tada1 Uap1 Gm37748 Fcrlb Mpz
Sdhc Tomm40l Ndufs2 Usp21 Dedd Nectin4 Arhgap30 Usf1 Pex19 Pea15a Igsf8 Kcnj10 Igsf9 Tagln2 Slamf8 Dusp23 Fh1 Akt3 Adss2 Cox20 ENSMUSG00000086350 Hnrnpu Drc8 Tfb2m Cnst
Sccpdh Itpkb ENSMUSG00000055676 Parp1 Sde2 Wdr26 Cnih3 Enah Susd4 Tlr5 Aida Brox Taf1a Dusp10 1700056E22Rik Mtarc2 Rps6kc1 Atf3 Nenf Ppp2r5a Hhat A130010J15Rik Plxna2 Cd46 Mthfd1l
Akap12 Rmnd1 Dcph1 Fbxo5 Mtrf1l Cnksr3 Lrp11 Lats1 Katna1 Stxbp5 ENSMUSG00000112146 Shprh Fbxo30 ENSMUSG00000097007 Stx11 Fuca2 ENSMUSG00000019865 Vta1 Heca Abracl Reps1 Hebp2 Tnfaip3 Map3k5 Bclaf1
ENSMUSG00000069713 Rps12 Gm23130 Enpp1 Epb41l2 Echdc1 ENSMUSG00000110830 Trmt11 Rnf217 ENSMUSG00000046463 Marcks Fyn Rpf2 Amd1 Cdk19 ENSMUSG00000038491 Zbtb24 Smpd2 Ppil6 Foxo3 Afg1l Sec63 Mtres1 Atg5 Prdm1
Ascc3 Nus1 Pkib P4ha1 Micu1 Dnajb12 Ddit4 Vsir Pald1 Lrrc20 D830039M14Rik Ppa1 Sar1a ENSMUSG00000112581 Supv3l1 4930507D05Rik Ddx50 Ccar1 Rufy2 Hnrnph3 Pbld2 Sirt1 Ctnna3 Jmjd1c Egr2
Rtkn2 Ccdc6 Tfam Zwint Snrpd3 Gucd1 Derl3 Smarcb1 Prmt2 Lss Slc19a1 Pofut2 Gm10941 Adarb1 Pttg1ip Lrrc3 Icosl Cstb Plpp2 Mier2 Madcam1 Rnf126 Ptbp1 E130317F20Rik Med16
ENSMUSG00000095023 Arid3a Tmem259 Polr2e Gpx4 Sbno2 Stk11 Cbarp Cirbp Dazap1 Apc2 2310011J03Rik Pcsk4 Reep6 Mex3d Mbd3 Abhd17a Gm29093 Csnk1g2 Mob3a Izumo4 Ap3d1 Sf3a2 Plekhj1 Lmnb2
Gadd45b Map2k2 Zbtb7a Pias4 Eef2 Dapk3 ENSMUSG00000053603 Matk Pip5k1c Cactin Hmg20b Fzr1 Nfic Gna15 Tle2 Gm15917 Tle6 Sirt6 Ankrd24 Uqcc6 Tdg Hcfc2 Nfyb Slc41a2 Washc4
Nuak1 Gm47962 Tcp11l2 Ric8b Fhl4 Tmem263 Prdm4 Hsp90b1 Ttc41 ENSMUSG00000092686 ENSMUSG00000054027 Dram1 Gas2l3 Bltp3b Slc25a3 Cdk17 Mir1931 Elk3 5730420D15Rik Ube2n Nudt4 Eea1 Btg1 Atp2b1 Tmtc2
Gm15663 Ppp1r12a Osbpl8 Krr1 Tmem19 Thap2 Zfc3h1 Cnot2 Gm31593 Rab3ip ENSMUSG00000112627 Frs2 Yeats4 Gm48772 Mdm2 Slc35e3 Cand1 Irak3 Tmbim4 Wif1 Gns Gm35696 Tbk1 Rxylt1 Mir8104
Ppm1h Mirlet7i ENSMUSG00000112237 Mon2 Atp23 Ctdsp2 Cdk4 B4galnt1 Slc26a10 Dctn2 Mbd6 ENSMUSG00000092593 Ddit3 ENSMUSG00000092384 LOC139637967 Nab2 ENSMUSG00000087163 Naca Baz2a Timeless Stat2 Il23a Gm23241 Pan2 Cs
Nabp2 Myl6 Esyt1 Gm29585 Zc3h10 Rpl41 Rps26 Rab5b Dnajc14 Cd63 Rnf185 8430429K09Rik Morc2a Tug1 4921536K21Rik Dusp18 Slc35e4 Sec14l2 Tbc1d10a Osm Zmat5 Uqcr10 Gas2l1 Xbp1 Urgcp
Ube2d-ps Polm Tmed4 Ogdh Zmiz2 Ppia H2az2 Ccm2 Gm24000 Tns3 Plek Ppp3r1 Spred2 Sertad2 Aftph Lgalsl Gm12037 Peli1 Ugp2 Gm12043 Ehbp1 Tmem17 B3gnt2 ENSMUSG00000092626 Xpo1
Usp34 ENSMUSG00000085167 Rps27a Clhc1 Asb3 Erlec1 Rhbdf1 Mpg Ubtd2 Stk10 Efcab9 Npm1 Dock2 Pank3 Mat2b Nudcd2 Hmmr Pwwp2a Il12b Rnf145 Clint1 Thg1l Med7 Zfp62 Mgat1
Mapk9 Maml1 Hnrnph1 Clk4 Msantd5l Phykpl Hnrnpab Nhp2 Jade2 Ube2b Gm12204 9530068E07Rik Hspa4 Aff4 Uqcrq ENSMUSG00000049427 Mir7671 Irf1 Rapgef6 Cdc42se2 Ccdc69 Slc36a2 Mfap3 Fam114a2 Galnt10
Larp1 Cnot8 Mrpl55 2610507I01Rik Arf1 Zkscan17 4933439C10Rik 1700007J10Rik Cops3 Med9 Med9os Rasd1 Rai1 Gid4 Atpaf2 Flii Shmt1 Tmem11 Usp22 Sack1g Akap10 Specc1 Adora2b Zswim7 Ttc19
Cenpv Tvp23b Hs3st3b1 Map2k4 Zkscan6 Usp43 ENSMUSG00000055134 Pik3r5 Per1 Cntrob Trappc1 Trp53 Mpdu1 Mir1934 Cd68 Polr2a Chrnb1 Fgf11 Kctd11 Txndc17 4933427D14Rik Gm57849 Ube2g1 Ankfy1 Cluh
Pafah1b1 Mnt Sgsm2 Tsr1 Mir132 Mir212 Rtn4rl1 Mir22 Inpp5k Myo1c Crk Ywhae Nxn Gosr1 Trp53i13 Abhd15 Taok1 Fam222b Traf4 Nek8 Tlcd1 Mir7653 Rab34 Supt6 Sdf2
Spag5 Pigs Unc119 Ift20 Tnfaip1 Nlk Lyrm9 Wsb1 ENSMUSG00000084969 Mir193a Crlf3 Adap2 Rnf135 Zfp207 Psmd11 Rffl Nle1 Slfn2 ENSMUSG00000064856 Ccl5 Ccl4 Ddx52 Dhrs11 4930502E09Rik Myo19
Pigw Usp32 Appbp2 Appbp2os Ppm1d Rnft1 Mmd Mbtd1 Spag9 Tob1 Phospho1 Snf8 Hoxb1 Snx11 Cbx1 Nfe2l1 Sp2 Scrn2 Tbkbp1 Kpnb1 Npepps Gm11592 ENSMUSG00000085586 ENSMUSG00000093004 Snora21
Rpl23 Lasp1 Arl5c Cacnb1 Gm11629 Stac2 Fbxl20 Ppp1r1b Mien1 Gm12352 Zpbp2 Ormdl3 Msl1 Wipf2 Rara Eif1 Klhl10 Nt5c3b Cnp Dnajc7 Nkiras2 Kat2a Rab5c Kcnh4 Stat3
Atp6v0a1 Coasy Retreg3 Tubg1 Psme3 Rundc1 Gm27029 Ptges3l Vat1 ENSMUSG00000065820 Etv4 G6pc3 Hrob Ubtf Hexim1 Hexim2 Spata32 Arhgap27 ENSMUSG00000085733 Gosr2 C130046K22Rik Kansl1 Ace Dcaf7 Ddx42
Ftsj3 Psmc5 Smarcd2 Ern1 Polg2 Smurf2 ENSMUSG00000099125 Kpna2 Nol11 Pitpnc1 Cep112 Gna13 Gm11696 ENSMUSG00000045065 Wipi1 ENSMUSG00000087259 Cog1 Mtnap1 Vcf1 Cdc42ep4 Ttyh2 Gprc5c Cd300lb Nat9 Slc38a12
Armc7 Sumo2 Grb2 Tsen54 Recql5 Sap30bp Galk1 H3f3b Wbp2 Mrpl38 Foxj1 Prpsap1 Sphk1 Ube2o Tnrc6c Syngr2 Gm20708 Afmid Tk1 Socs3 Cyth1 Cant1 Cbx2 Cbx8 Ccdc40
Tbc1d16 Gaa Eif4a3 Sgsh Slc26a11 Mir1932 Slc38a10 ENSMUSG00000085636 Faap100 Hgs Arl16 Slc25a10 ENSMUSG00000086929 Arhgdia ENSMUSG00000102881 Alyref Anapc11 Mafg ENSMUSG00000053613 Aspscr1 Gps1 Rfng Fasn Slc16a3 Csnk1d
Ogfod3 Hexd Narf Tbcd Qtgal Metrnl Rab10 Dnajc27 Cenpo Ptrhd1 Itsn2 Gm3625 Atad2b 5033421B08Rik Pum2 Ttc32 Smc6 Gen1 Rad51ap2 Lpin1 Pdia6 ENSMUSG00000069755 3110053B16Rik Iah1 Klf11
Kidins220 ENSMUSG00000113774 Rsad2 Rps7 Cbll1 Gm29541 Hbp1 Pik3cg Ccdc71l Sypl1 4933406C10Rik Atxn7l1 F730043M19Rik Ifrd1 Gm7008 Mir1938 Dock4 Zfp277 Ap4s1 Egln3 Eapp ENSMUSG00000096349 Cfl2 ENSMUSG00000113209 Psma6
Brms1l Sec23a Lrr1 Pole2 Gm47545 Klhdc1 Vcpkmt Sos2 L2hgdh Dmac2l Sav1 Nin Pygl F730035M05Rik Actr10 Psma3 Arid4a 3110056K07Rik Jkamp L3hypdh Prkch Ppp2r5e Plekhg3 Mir5135 Sptb
Fntb Pals1 Tmem229b Vti1b Zfp36l1 ENSMUSG00000112545 Exd2 Susd6 Gm47941 Srsf5 ENSMUSG00000112880 Med6 Map3k9 ENSMUSG00000113303 Pcnx1 Sipa1l1 Gm48242 Zfyve1 Numb Riox1 Gm26571 Dnal1 Mideas Zfp410 Gm47484
Aldh6a1 Lin52 Isca2 Npc2 Ylpm1 Nek9 Tmed10 Gm47819 Irf2bpl Slirp ENSMUSG00000079036 Sel1l Flrt2 Kcnk10 Spata7 Zc3h14 1700064M15Rik Rps6ka5 Ppp4r3a D130020L05Rik Cpsf2 Ndufb1 Rin3 Lgmn Ubr7
Gon7 Gm28051 Btbd7 Clmn Atg2b Gskip Vrk1 Ccnk Setd3 Cyp46a1 Slc25a29 Wars1 Wdr25 Ppp2r5c Wdr20 Gm26912 Tecpr2 Cinp Rcor1 Cdc42bpb ENSMUSG00000097081 Mark3 2810029C07Rik Coa8 Bag5
Gm15995 Gm15996 Klc1 Zfyve21 Xrcc3 Ppp1r13b Atp5mj Tmem179 Inf2 Adss1 ENSMUSG00000113830 ENSMUSG00000097476 Itgb8 Klf6 Pfkp Wdr37 Gm48374 Gtpbp4 Larp4b Heatr1 Ero1b Lyst B3galnt2 Tbce Arid4b
Psma2 Mrpl32 Gm48444 Cdk13 Rala ENSMUSG00000113528 Yae1d1 Trim27 Zkscan3 Zfp184 Gm11280 H4c6 H2bc6 H1f4 ENSMUSG00000080741 H4c3 BC005537 E2f3 Dusp22 Irf4 Exoc2 ENSMUSG00000056257 Gm22330 Wrnip1 D930007J09Rik
Prpf4b ENSMUSG00000113170 Eci2 Cdyl Fars2 Lyrm4 Ssr1 Snrnp48 Txndc5 Gm47061 Smim13 Nedd9 Gm26877 ENSMUSG00000114585 Tmem170b Hivep1 Gfod1 Nol7 Jarid2 Dtnbp1 Fam8a1 Nup153 Nhlrc1 Dek ENSMUSG00000114681
ENSMUSG00000097375 Ninj1 Ippk Spin1 Cks2 Sptlc1 Tspan17 Zfp346 Nsd1 Pdlim7 B4galt7 Pcbd2 Klhl3 Naa35 Isca1 ENSMUSG00000089875 Habp4 Slc71a2 ENSMUSG00000110393 Ptdss1 Mterf3 Zfp748 9430065F17Rik Zfp85 Fastkd3
Mtrr Tent4a Srd5a1 Nsun2 Exoc3 Glrx Arrdc3 Polr3g Mblac2 Cetn3 ENSMUSG00000097793 Mef2c Ccnh Rps23 Ssbp2 Zcchc9 Msh3 Dhfr Tent2 Homer1 Lhfpl2 Scamp1 Ap3b1 Gm9776 Tbca
Wdr41 Ankra2 Utp15 Fcho2 Ptcd2 Mrps27 ENSMUSG00000097828 Gtf2h2 Marveld2 Ccnb1 Slc30a5 Nln Sgtb Trappc13 Trim23 Shld3 Ppwd1 Cenpk Cwc27 Srek1ip1 Rnf180 Kif2a 3830408C21Rik Zswim6 Plk2
Gpbp1 Setd9-ps Gm15287 Ccno Mir449c Cdc20b Fst Parp8 Nnt ENSMUSG00000116207 Tmem267 3110070M22Rik Hmgcs1 Zbtb35 Rpp14 Pxk Pdhb Il3ra Slc4a7 Nr1d2 Ube2e1 Mrps16 Anxa7 Ppp3cb 1810062O18Rik
Usp54 ENSMUSG00000099966 Vcl Kat6b Dusp13b Samd8 Vdac2 Lrmda Rps24 Gm32307 Gm47920 Pde12 ENSMUSG00000096052 Mir7672 Tasor Ccdc66 Selenok Prkcd Glt8d1 Spcs1 Nisch Bap1 Phf7 Dnah1 Gm49217
Capn7 Sh3bp5 Eaf1 Mettl6 Ercc6 Arhgap22 Mapk8 Ghitm Tspan14 Prxl2a Txndc16 Gpr137c Psmc6 Styx Cdkn3 Gch1 Wdhd1 Socs4 Gm49150 Ap5m1 Exoc5 Naa30 Ttc5 Osgep Apex1
Rnase10 Arhgef40 Zfp219 Gm49086 Supt16 ENSMUSG00000097533 Tox4 Rab2b Slc7a7 Mrpl52 Prmt5 Haus4 Cdh24 Gm17606 Slc7a8 Homez Ngdn ENSMUSG00000100162 Ap1g2 Psme1 Emc9 Ripk3 Cbln3 Khnyn Sdr39u1
Mphosph8 Btf3-ps18 Zmym5 2410022M11Rik Zmym2 Cryl1 Ift88 Eef1akmt1 1700039M10Rik Zdhhc20 Fgf9 Cdadc1 Nup58 Mtmr6 Spata13 Sacs Kpna3 Spryd7 Trim13 ENSMUSG00000102151 Gm37820 Ints6 Wdfy2 Mir8098 Ctsb
Trim35 1700001G11Rik Bnip3l ENSMUSG00000114446 Slc39a14 Fndc3a Rcbtb2 Rb1 Esd Lrrc63 Lcp1 Zc3h13 Cog3 Slc25a30 Tpt1 Gm4285 Gtf2f2 Tsc22d1 Serp2 Akap11 Dgkh Rgcc Naa16 Pcdh17 Klf5
Tbc1d4 Mir5130 Kctd12 Fbxl3 Rbm26 Mbnl2 Rap2a Clybl Ghr Rimoc1 Gm2093 Oxct1 ENSMUSG00000087221 Rpl37 Prkaa1 Ptger4 Dab2 Rictor Cplane1 Nipbl ENSMUSG00000095663 Rai14 4930556M19Rik ENSMUSG00000115151 Sub1
Mtmr12 Drosha 6030458C11Rik Basp1 Gm5468 Myo10 Zfp622 Otulinl Dap Ropn1l Gm49208 Marchf6 Mtdh Cox6c Polr2k Rnf19a Ankrd46 Pabpc1 Ywhaz Gm34529 Zfp706 Gm26766 Ubr5 Gm49312 Azin1
Gm49077 Gm49254 Eif3h Rad21 Taf2 Zhx2 Derl1 Tbc1d31 9130401M01Rik Fam91a1 Tmem65 Rnf139 Gm49356 Trib1 Lratd2 ENSMUSG00000097493 Pvt1 ENSMUSG00000098998 Asap1 ENSMUSG00000116289 Zfat Chrac1 Ptk2 Gm49066 Arc
Ly6e Top1mt Mroh6 Zfp623 Puf60 Plec Grina Hsf1 Bop1 Adck5 Vps28 Tonsl Kifc2 Zftraf1 Ppp1r16a Lrrc14 Recql4 C030006K11Rik Zfp7 Gm49527 Myh9 Foxred2 Eif3d Sstr3 Cyth4
Sh3bp1 Gm49510 Nol12 Triobp H1f0 Gm49544 Gcat Micall1 Pick1 Gm49486 Pla2g6 Tmem184b Csnk1e Tomm22 Josd1 Sun2 Gm16576 ENSMUSG00000116125 Pdgfb Rpl3 ENSMUSG00000105167 Syngr1 Mief1 Tnrc6b Sgsm3
Mrtfa 4930483J18Rik Slc25a17 Xpnpep3 St13 Ep300 ENSMUSG00000080527 Tef Tob2 Gm49476 Aco2 Phf5a Xrcc6 Desi1 Srebf2 Cenpm Smdt1 Naga Nfam1 Poldip3 Rnu12 ENSMUSG00000075511 Pacsin2 Ttll1 Tspo
5031439G07Rik Atxn10 Ttc38 Tbc1d22a Brd1 Creld2 Alg12 Pim3 Trabd 1810021B22Rik Tubgcp6 Ppp6r2 Ncaph2 Lmf2 Chkb ENSMUSG00000079242 Gm44502 Lrrk2 Prickle1 Scaf11 Slc38a1 Slc38a2 Slc48a1 Vdr Tmem106c
Pfkm Senp1 ENSMUSG00000097150 Asb8 Ddx23 Wnt1 Tuba1a Gm49450 Tuba1c Troap Gm34284 Kcnh3 Fmnl3 Bcdin3d Aqp5 Smarcd1 Larp4 ENSMUSG00000100084 Slc11a2 Gm5475 Csrnp2 Tfcp2 Dazap2 ENSMUSG00000097093 Bin2
Acvr1b Nr4a1 Eif4b Zfp740 Sp1 Pcbp2 ENSMUSG00000052414 Atf7 Atp5mc2 Mir688 Itga5 Zfp597 Pam16 Coro7 Cdip1 Mgrn1 Nudt16l1 Gm16861 Anks3 Dnaaf8 Eef2kmt Hapstr1 Ciita Dexi Clec16a
Litaf ENSMUSG00000076258 Rsl1d1 2610020C07Rik Gspt1 Mir1945 Ntan1 ENSMUSG00000099314 Nde1 Marf1 Abcc1 Pkp2 Fgd4 Hic2 Gm49573 Tmem191 Klhl24 Parl Dvl3 Gm16618 Ap2m1 Eif4g1 Polr2h Ephb3 Magef1
Tmem41a Tra2b Dgkg Lpp Il1rap Ccdc50 4632428C04Rik Atp13a3 Xxylt1 Acap2 Pigx Cep19 Gm15729 Nrros Tm4sf19 Pcyt1a Rubcn Fyttd1 Snx4 Zfp148 1700007L15Rik Heg1 Ccdc14 Hacd2 ENSMUSG00000116840
Kpna1 ENSMUSG00000086324 Eaf2 Golgb1 Gm49599 Gsk3b Popdc2 Adprh ENSMUSG00000097576 Cd80 B4galt4 4932412D23Rik Usf3 Spice1 Abhd10 Cd47 ENSMUSG00000022639 Cblb Alcam Tfg Tomm70a Cldnd1 Riox2 Arl6 4930547E14Rik
Pros1 Zfp654 Cggbp1 Gbe1 D16Ertd472e ENSMUSG00000084746 Mrpl39 Rwdd2b Usp16 Bach1 Gm49704 Scaf4 Paxbp1 4931406G06Rik Il10rb A930006K02Rik Gm49626 Gm49625 Ifnar1 Tmem50b Son Donson Gm10785 Cryzl1 Itsn1
Mrps6 Slc5a3 Gm49711 Rcan1 Runx1 Setd4 Cbr3 Dop1b Morc3 ENSMUSG00000116927 Chaf1b Prdm15 Zbtb21 Scaf8 Gm21926 Tfb1m 1700102H20Rik Arid1b Dynlt1a Dynlt1b Dynlt1c Dynlt1f Tagap Mpc1 Sft2d1
4930506C21Rik Gm49987 Agpat4 Mas1 Sod2 Afdn Wdr27 1600012H06Rik Tbp Psmb1 Chd1 Rgmb Riok2 Gm53028 Lnpep Ppp2r1a Gm49761 Zfp53 Gm50433 Zfp213 Mmp25 Tnfrsf12a Gm53023 Pkmyt1 Paqr4
Srrm2 Amdhd2 Atp6v0c Tbc1d24 Ccnf Abca3 Abca17 Rnps1 D330041H03Rik Pgp Mlst8 Caskin1 Rab26 ENSMUSG00000117423 Pkd1 Tsc2 Nthl1 Rps2 Snora64 Snora78 ENSMUSG00000090101 Hagh Fahd1 Spsb3 Nubp2
Nme3 Mapk8ip3 Jpt2 Ift140 Cramp1 Unkl Lmf1 Stub1 Rhot2 Mcrip2 Rab40c Pigq Decr2 Axin1 Rgs11 Dusp1 Kifc5b Phf1 Cuta Zbtb9 Gm50253 Itpr3 Lemd2 Cmtr1 Zfand3
Rsph1 Pknox1 ENSMUSG00000093323 Gm50455 Cbs U2af1 Brd4 Akap8 Akap8l Zfp871 ENSMUSG00000091968 Zfp101 Adamts10 2410017I17Rik H2-T7 Cd2ap Adgrf1 Pla2g7 Enpp4 Runx2 ENSMUSG00000073394 Supt3 Nfkbie Mrpl14 Tmem63b
Vegfa Gtpbp2 Tjap1 Zfp318 Srf Mea1 Klhdc3 Ppp2r5d Pex6 Cnpy3 Tbcc Trerf1 Mrps10 AI661453 Cimip3 Ccnd3 Gm20517 Bysl Med20 Tomm6 Tomm6os Tfeb Treml6 Mocs1 Gm20540
Dazl Plcl2 Rab5a Shd Mpnd Sh3gl1 Sema6b Tnfaip8l1 Ticam1 Uhrf1 Ptprs Safb2 Lonp1 Ndufa11 Vmac Nrtn Clpp Khsrp Dennd1c Trip10 Adgre1 Pja2 Man2a1 Vapa Ddx11
Arhgap28 ENSMUSG00000073374 ENSMUSG00000097282 Tgif1 ENSMUSG00000097154 Myl12b Myl12a Gm49909 Lbh Gm25406 E330032C10Rik Dpy30 Slc30a6 Nlrc4 Birc6 Qpct Srsf7 Ttc39d Sos1 Map4k3 ENSMUSG00000054957 Zfp36l2 Lrpprc Ppm1b 1110020A21Rik
Srbd1 Pigf Cript Socs5 Calm2 ENSMUSG00000117486 Fbxo11 Foxn2 Ppp1r21 Crem Gm6225 Cul2 Map3k8 4833419F23Rik Gm50096 Svil Zfp438 Arhgap12 Mpp7 Wac ENSMUSG00000117505 Ccny Thoc1 Rock1 Esco1
Rmc1 Npc1 Lama3 Ttc39c Gm50063 Osbpl1a Ss18 Trappc8 Rnf138 Mapre2 ENSMUSG00000086287 Rprd1a Slc39a6 Elp2 Tpgs2 AW554918 Ammecr1l Iws1 Map3k2 Apc Gm10548 Fam13b Fam53c Kdm3b Egr1
Etf1 Sil1 Gm50149 Paip2 Gm50163 Gm41693 Pura Cystm1 Hbegf Ankhd1 Slc35a4 Apbb3 Ndufa2 Ik Diaph1 Hdac3 Rell2 Fchsd1 Ndfip1 Nr3c1 Lars1 Trim36 ENSMUSG00000103616 Ccdc112 Ticam2
Tmed7 Eif1a Srfbp1 Cep120 Csnk1g3 Gm33732 Phax Aldh7a1 Prrc1 Dctn4 Cd74 Tcof1 Pdgfrb Gm26403 Hmgxb3 Slc26a2 Mir378a Ppargc1b Csnk1a1 Il17b Adrb2 Gm9949 Napg Txnl1 Nedd4l
